BL9613 (IMPACT)
Homo sapiens, Harmonizome dataset NURSA Protein Complexes

Set type: protein complex
Association: protein-protein complex associations by identification of protein in complex recovered using IP-MS
Measurement: protein complex by immuno-precipitation followed by mass spectrometry

Genes (171):
SF3B3, RFC2, ALDH3A1, SNRPB, EXOSC10, TRIM28, MAD1L1, HNRNPA1, MTREX, PRDX1, PRPF19, EIF4A1, CSTA, MRGBP, EEF1D, YBX1, RBBP4, RPS3A, ABCF1, MTA2, EEF1G, RFC5, SEPTIN6, TARDBP, ADD3,
SMARCA5, API5, HNRNPUL2, HSPA4, RAB37, RUVBL1, SMARCC1, HSPA1L, RPL19, ADD1, SEPTIN10, NIBAN2, TRIP13, SF3B2, HSPA8, HDAC1, PARP1, OSBPL9, CPSF7, HSPA5, MATR3, CDC5L, PBRM1, SMARCE1, ACTB,
HSPA1A, TUBA1B, GTF2I, MYO15A, POLDIP3, DCD, DNAH5, HNRNPH1, TLK2, CDC42EP4, KHDRBS1, IGF2BP1, TUBB4B, CTTN, WDR5, RPL14, LARS1, PCMTD1, DDX17, VIM, FLNA, IMPACT, RPS3, CCT5, RCN1,
DDX5, ACTL6A, PCBP1, HNRNPD, DSP, NONO, LMNA, EEF1A1, DDX21, HNRNPU, TUBB3, SEPTIN5, PRKDC, RAD50, MARS1, MORF4L2, EFTUD2, RPS14, POLR2E, EXOSC9, EIF2S1, RFC3, RPL12, RIF1, CCT2,
PUF60, FUBP1, RPLP2, PCBP2, RBM39, CCT4, TOP2B, ALYREF, EXOSC2, TOP2A, KIF2A, SFPQ, SMARCA2, MRE11, RUVBL2, CCT8, HSP90AB1, MYL6, EXOSC4, NDRG1, SYNCRIP, RPL7A, CCT3, MYH9, HSP90AA1,
HSPB1, HNRNPM, DSG1, SNRPE, TUBB, NUCLEOLIN, U2AF1, SEPTIN8, SMARCB1, UBQLN1, SEPTIN7, MKI67, GAPDH, TMPO, SF3A1, NBN, EXOSC6, RPLP0, BLOC1S4, RECQL, SEPTIN2, NUMA1, RPL13, MDC1, HNRNPAB,
RPS4X, RFC4, HSPA6, MOV10, NPM1, DDX3Y, PCMT1, HNRNPK, DDX39A, TUBA1C, TRIM21, CALD1, HNRNPC, GATAD2B, GORAB, PPP1CB, FHL3, PRPF8, C4A, SLX9, SEPTIN9
